decreased stereotypic behavior
Mus musculus, Mouse Genome Informatics, Mammalian Phenotype annotations of single-gene genotypes

less frequent incidence of repetitive, invariant, persistent motor patterns that do not appear to be purposeful

Identifier: MP:0003908
Synonyms: decreased stereotypic behaviour; reduced stereotypic behavior; reduced stereotypic behaviour
Parent terms: is a stereotypic behavior

Genes whose perturbation gives this phenotype (9):
- Caskin1 (CASK interacting protein 1): Caskin1<tm1.1Tayk>/Caskin1<tm1.1Tayk> PMID:30359304
- Cbarp (calcium channel, voltage-dependent, beta subunit associated regulatory protein): Cbarp<tm1.1Yamo>/Cbarp<tm1.1Yamo> PMID:26136667
- Dlg4 (discs large MAGUK scaffold protein 4): Dlg4<tm1.1Tdoi>/Dlg4<tm1.1Tdoi> PMID:23268962
- Gnpat (glyceronephosphate O-acyltransferase): Gnpat<tm1Just>/Gnpat<tm1Just> PMID:31412538
- Hnrnph2 (heterogeneous nuclear ribonucleoprotein H2): Hnrnph2<em2Jpat>/Y PMID:37463454
- Kansl1 (KAT8 regulatory NSL complex subunit 1): Kansl1<tm1b(EUCOMM)Hmgu>/Kansl1<+> PMID:28704368
- Pcsk1n (proprotein convertase subtilisin/kexin type 1 inhibitor): Pcsk1n<tm1Jep>/Pcsk1n<tm1Jep> PMID:20367757
- Shank3 (SH3 and multiple ankyrin repeat domains 3): Shank3<tm1.1Cya>/Shank3<tm1.1Cya> PMID:31275112; Shank3<tm1.1Cya>/Shank3<+> PMID:31275112
- Tardbp (TAR DNA binding protein): Tardbp<em1Rhbr>/Tardbp<em1Rhbr> PMID:29556029; Tardbp<em1Rhbr>/Tardbp<+> PMID:29556029
